# Single cell expression cluster 77: Late primary spermatocytes - Spermiogenesis: Golgi Phase

Organism: Homo sapiens
Source: Human Protein Atlas

Genes (126):
ADAD1, ADAM29, ANTXRL, APOL5, AXDND1, BPIFC, BTG4, C10orf88, C12orf71, C16orf96, C19orf67, C1orf105, C2orf78, C4orf51, C8orf89, CABLES2, CAGE1, CATSPER4, CCDC117, CCDC150, CCDC192, CDRT15, CDRT15L2, CFAP107, CIMAP1A,
CNBD1, CTAGE4, CTAGE9, CYP2R1, DCLK3, DEUP1, DRC11L, EBLN1, ENSG00000197991, ENSG00000251012, ENSG00000274944, ERICH6, FAM24A, FAM24B, FAM47A, FAM47C, FER1L5, FGF23, FOXB1, GEMIN6, GINS1, GOLGA6A, GOLGA6B, GOLGA6C, GOLGA6D,
GOLGA6L10, GOLGA6L2, GOLGA6L22, GOLGA6L7, GOLGA8H, GOLGA8J, GOLGA8K, GOLGA8S, H1-8, HEATR4, HIPK4, HMHB1, HOXB1, IQCM, IZUMO3, KATNB1, KBTBD3, KCTD18, KRTAP20-2, KRTAP21-2, LIPJ, LRRC69, MED7, MTPAP, MYCBPAP,
NAA30, NBPF4, NBPF6, NCBP2L, NLRP11, NLRP4, NUTM1, OLFML2B, OR10J4, OR14A2, OR4K17, OR4M1, OR4N2, OR51S1, OR6F1, OR8G1, PJVK, POLR3F, PPIL3, PRY, RAMAC, RGPD3, RGSL1, RTP2, RXYLT1,
SIRT4, SLC35G3, SMIM2, SMIM21, SMIM42, SPATA21, SPATA31A1, SPMAP2L, SPMIP7, SULT6B1, TENT5D, TEX50, TEX51, TGIF2LY, TMDD1, TMEM170A, TRBV16, UGT3A1, USP50, WDR5B, XKR3, ZBTB48, ZC3H11C, ZKSCAN8P1, ZNF239,
ZNF461
